Organism: Bos taurus
Source: Gene Ontology annotations
Aspect: biological process
Evidence codes: IEA electronic annotation

Genes annotated directly (1):
- MMP14 (matrix metallopeptidase 14): involved in, IEA

GO term: negative regulation of GDF15-GFRAL signaling pathway
Any process that stops, prevents or reduces the frequency, rate or extent of GDF15-GFRAL signaling pathway.
Identifier: GO:0160145
Parent terms: is a negative regulation of signal transduction; is a regulation of cellular response to stress
Regulates: negatively regulates GDF15-GFRAL signaling pathway
